# lipoatrophy

Organism: Homo sapiens
Source: Harmonizome dataset HPO Gene-Disease Associations
Set type: phenotype
Association: gene-phenotype associations by mapping disease genes to disease phenotypes
Measurement: association by data aggregation

Localized loss of fat tissue. (Human Phenotype Ontology, HP_0100578)

Genes (55):
ABCC9, ACTC1, ACTN2, AGPAT2, BAG3, BANF1, BSCL2, CAV1, CLMP, COL3A1, CRYAB, CSRP3, DES, DMD, DOLK, DSG2, FBN1, FHL2, FKTN, FLNA, FOS, FUCA1, GATAD1, INSR, LAMA4,
LDB3, LMNA, LMNB2, MYBPC3, MYH6, MYH7, MYPN, NEXN, PLIN1, PLN, PRDM16, PSEN1, PSEN2, PSMB8, RAF1, RBM20, SCN5A, SDHA, SGCD, TAFAZZIN, TCAP, TMPO, TNNC1, TNNI3, TNNT2,
TPM1, TTN, TXNRD2, VCL, WRN

Link: http://compbio.charite.de/hpoweb/showterm?id=HP:0100578
